von Willebrand Disease
Homo sapiens, DisGeNET, all sources

UMLS: C0042974
Class: Disease or Syndrome

Score 0.1 to 0.3 (4):
VWF, P2RY12, COX8A, F8

Score below 0.1, mostly text-mined (58):
ADAMTS13 GP1BA F9 AK3 ABO F11 IL11 ACTB ANGPT2 ITIH1 TLR5 VWA8 ITIH5 AGT AVP CANX CD40 CLCA1 CSHL1 COCH EPHA3 F2 F3 PDIA3 IFNA2
RBPJ ITGA2 ITGA2B LRPAP1 MTHFR CCN3 SERPINE1 PLG POMC RAP1A SET THBS1 THPO CHRD ALKBH1 CLEC4M ATP6V0A2 SMPX POU2F3 RABGEF1 GP6 TERF2IP FAM20C ANO2 CRISPLD2
ANTXR1 STXBP5 BMPER PRB2 FUT2BP MUC5B C20orf181 BOP
